Organism: Homo sapiens
Source: Enrichr library Azimuth 2023
Set type: marker genes of a cell type
Resource: https://azimuth.hubmapconsortium.org/

Genes (9):
ELAPOR1, PIK3R3, GBP2, NFIA, CSF1, LCK, TNFRSF1B, TNFRSF4, CD2

Gene list: Tonsil-L2-Tfh-Mem
